rice transitory yellowing virus: curated Gene Ontology annotations
Source: UniProt-GOA
Evidence codes: ISS sequence or structural similarity

GTPase activity (molecular function, GO:0003924)
- L (RNA-directed RNA polymerase L): enables, ISS

host cell cytoplasm (cellular component, GO:0030430)
- L: located in, ISS
